GO term: thyroid hormone catabolic process
Species: Gallus gallus
Database: Gene Ontology annotations
Description: The chemical reactions and pathways resulting in the breakdown of any of the compounds secreted by the thyroid gland, largely thyroxine and triiodothyronine.
Identifier: GO:0042404
Synonyms: thyroid hormone breakdown; thyroid hormone catabolism; thyroid hormone degradation
Parent terms: is a phenol-containing compound catabolic process; is a modified amino acid catabolic process; is a thyroid hormone metabolic process; is a hormone catabolic process
Aspect: biological process
Evidence codes: IDA direct assay; IEA electronic annotation

Genes annotated directly (4):
- DIO3 (deiodinase, iodothyronine type III): involved in, IDA PMID:9389494; IEA
- A0A8V0XJF1: involved in, IEA
- DIO2 (deiodinase, iodothyronine type II): involved in, IDA PMID:10318780
- DIO1 (deiodinase, iodothyronine type I): involved in, IDA PMID:9389494; IEA
